# age related macular degeneration

Organism: Xenopus laevis
Source: Alliance of Genome Resources disease annotations
Evidence codes: IEA electronic annotation

A degeneration of macula and posterior pole that is characterized by a loss of vision in the center of the visual field (the macula) resulting from damage to the retina and resulting in blurring of the sharp central vision.

Associated genes (4):
- fbln5.L (fibulin 5 L homeolog): implicated via orthology, IEA based on FBLN5 (Hsa)
- fbln5.S (fibulin 5 S homeolog): implicated via orthology, IEA based on FBLN5 (Hsa)
- htra1.L (htra serine peptidase 1 L homeolog): implicated via orthology, IEA based on HTRA1 (Hsa)
- htra1.S (htra serine peptidase 1 S homeolog): implicated via orthology, IEA based on HTRA1 (Hsa)

Further genes annotated to more specific terms (23):
- cfi.S (complement factor I S homeolog)
- cfi.L (complement factor I L homeolog)
- rdh8.S (retinol dehydrogenase 8 S homeolog)
- rdh8.L (retinol dehydrogenase 8 L homeolog)
- cfh.S (complement factor H S homeolog)
- c9.L (complement C9 L homeolog)
- hmcn1.L (hemicentin 1 L homeolog)
- apob.S (apolipoprotein B S homeolog)
- c3.S (complement C3 S homeolog)
- c2.L (complement C2 L homeolog)
- elovl4.L (ELOVL fatty acid elongase 4 L homeolog)
- cfb.L (complement factor B L homeolog)
- rax2.L (retina and anterior neural fold homeobox 2 L homeolog)
- rax2.S (retina and anterior neural fold homeobox 2 S homeolog)
- prom1.L (prominin 1 L homeolog)
- cfh.L (complement factor H L homeolog)
- apoe.L (apolipoprotein E L homeolog)
- c3.L (complement C3 L homeolog)
- apoe.S (apolipoprotein E S homeolog)
- elovl4.S (ELOVL fatty acid elongase 4 S homeolog)
- abca4.L (ATP binding cassette subfamily A member 4 L homeolog)
- cfb.S (complement factor B S homeolog)
- apob.L (apolipoprotein B L homeolog)

Identifier: DOID:10871
Synonyms: age related maculopathies; age related maculopathy; senile macular degeneration; senile macular retinal degeneration
Parent terms: is a autosomal dominant disease; is a degeneration of macula and posterior pole
Child terms with annotated genes: Stargardt disease (6); age related macular degeneration 1 (5); age related macular degeneration 2 (1); age related macular degeneration 4 (2); age related macular degeneration 6 (2); age related macular degeneration 7 (6); age related macular degeneration 9 (2); age related macular degeneration 13 (2); age related macular degeneration 14 (3); age related macular degeneration 15 (1)
